Gene set: leukemia
Species: Homo sapiens
Database: Harmonizome dataset GWASdb SNP-Disease Associations
Description: A cancer that affects the blood or bone marrow characterized by an abnormal proliferation of blood cells.. A progressive, malignant disease of the blood-forming organs, characterized by distorted proliferation and development of leukocytes and their precursors in the blood and bone marrow. Leukemias were originally termed acute or chronic based on life expectancy but now are classified according to cellular maturity. Acute leukemias consist of predominately immature cells; chronic leukemias are composed of more mature cells. (From The Merck Manual, 2006)|A malignant (clonal) hematologic disorder, involving hematopoietic stem cells and characterized by the presence of primitive or atypical myeloid or lymphoid cells in the bone marrow and the blood. Leukemias are classified as acute or chronic based on the degree of cellular differentiation and the predominant cell type present. Leukemia is usually associated with anemia, fever, hemorrhagic episodes, and splenomegaly. Common leukemias include acute myeloid leukemia, chronic myelogenous leukemia, acute lymphoblastic or precursor lymphoblastic leukemia, and chronic lymphocytic leukemia. Treatment is vital to patient survival; untreated, the natural course of acute leukemias is normally measured in weeks or months, while that of chronic leukemias is more often measured in months or years. (Experimental Factor Ontology, EFO_0000565)
Link: http://jjwanglab.org/gwasdb/gwasdb2/gwasdb2/go_trait/DOID:1240
Set type: disease
Association: gene-disease associations by manual GWAS curation
Measurement: genetic association by data aggregation from genome-wide association and other genetic association studies

Genes (1205):
RPL22L1, LNPEP, IPO8, GPX2, GPATCH4, TNPO3, SMC1B, SMG7, SNAPC4, KCTD10, HLA-DQA1, MED4, GOLGB1, ENTPD3, TSBP1, ABO, GEN1, NDUFA13, PEX6, GNB1L, TTK, SLF2, FAM20A, ERAP1, RBM39,
ABI3BP, ARID5B, MRPS17, TGM5, KIAA1328, EEF1D, APOBEC3B, WNK1, BCAT2, NMRAL1, ARHGDIB, NDUFV3, ERGIC1, GPR161, INTS9, PLA2G4C, TMEM128, CALHM2, PDCD11, PYGM, ERCC3, RAB23, SSR1, GEMIN4, TLCD3A,
BBS2, CERS5, GATAD2A, EBI3, SPRED2, TMEM156, CLRN2, HSD17B12, MBNL1, RABEP1, C1orf115, CARD8, ODF2L, BRCA1, RAB5C, PRCP, USP13, UROS, ARHGEF19, CTSH, DCTN5, TTC21A, IKZF1, JAKMIP3, PIGF,
ENTPD1, SPRYD4, PACSIN2, CRHR1, TMEM129, ZNF207, GAK, ARHGEF15, SMG1, SEC16A, ATG10, CMAHP, KIF24, IGFLR1, VRK3, ABCC3, TAMM41, RANGAP1, ACAP1, TAPBPL, RCHY1, QRSL1, GSTM3, USF1, TTC3,
EEF1G, ZNF559, ZFYVE19, ALDH7A1, IQCB1, CPEB4, YIPF7, GTF2H1, ACLY, NCAPD2, SPRYD7, LIN52, UQCC5, SPTLC2, RAB31, PRPF6, TAX1BP1, KHNYN, N4BP2, TYW1, VASP, FBXW8, PRH1-PRR4, NDUFAF2, LOC400794,
EMC8, POC1B, RNF32, SLC25A16, POLR1A, SPG7, TSEN2, ABHD12, CNPY4, CEP89, PKHD1L1, MCTP1, SEC31A, KLHL23, P4HA3, PRKD1, MCM3AP, C21orf91-OT1, STYXL1, RNASET2, MB21D2, GRIA4, PM20D2, HSPBAP1, SLCO1B1,
WDR35, EEF1AKMT3, CENATAC, CENPQ, RPA2, ZNF117, PTPN1, DNAAF9, TTI2, ADTRP, SLC7A7, GABARAPL2, TESK2, ABHD10, EIF2AK1, ZNF148, PRKAA2, SH2D3A, MAP3K1, NTNG1, CGGBP1, ALDH9A1, RSU1, FER1L4, RHOQ,
TRERF1, ALDH1L2, TRA2A, SLC24A3, CDKL1, MSH3, LOC284837, SURF4, TYMS, C4orf33, MTX3, SOCS5, ZBTB25, KLB, MRPL14, SAR1A, NDUFAB1, ATG2B, EXOSC7, GIPC2, TEP1, SNX29, UEVLD, UBASH3A, NELL1,
TSPAN10, SLFN5, FBLN5, C1QTNF3-AMACR, LEPR, OSTF1, BAALC, NMNAT1, MRPL52, FCRLB, WDR41, FGD6, SMG6, SMARCB1, LOC100507616, FAS, GNA12, CD69, ATXN2L, NUP210, LRRC23, LHFPL6, PIGN, ZNF333, KDELR3,
AFAP1, HSF2BP, DOCK7, LOC284294, CEP72, CEBPE, DCPS, AHI1-DT, HMGXB3, UBA6, TMF1, RNF14, TSGA10, ZNF607, UFSP2, LOC100133286, NMT2, OSBPL3, EAF2, RYR2, BCL2L12, EPB41L2, TAP2, MAP3K5, CTSS,
SORBS1, TBC1D10A, TMC3, EPS8L2, GNPTAB, UTRN, GSDMB, ITIH1, RAB2A, S100B, CPSF2, PTPRD, APTX, CNDP2, SGPP2, CHTOP, SEC61A2, ARMS2, AHRR, PLPP3, BRWD1, CRCP, RASAL1, RAD51, CIT,
RBM6, ANKS1B, LOC645177, BLK, CLIC5, DDC, PEAK1, TBCA, UBAP2L, ABR, CLIP2, AGA, PLEKHA4, ITGA2, XAB2, MICAL2, P2RX7, MEI1, TCP11L1, ASB3, IL1RN, ALDH3A2, LY86-AS1, TAF1B, ANKIB1,
FOXRED1, TTLL5, PPA1, SGCG, ZNF501, ZNF10, FNDC3B, EHD4, GFM1, GRIK1, YES1, BFSP1, SLC22A23, MANBA, FBXO11, PCNX1, RALB, PAK6, CHST14, VIRMA, TMTC4, EGFLAM, SNF8, TRAF5, DAG1,
CDA, C6orf52, FYB2, MUTYH, GATA3, KDM4D, AOX2P, DDX18, DLGAP1, ZNF132, CCT5, ZNF471, NEGR1, RIN3, CTNND2, TCF12, LOC100507002, ATF2, HTR1F, ZNF146, FIG4, NSD1, UNC5C, SPINT2, SCAI,
USP48, ARSB, CAMTA2, POLR1E, FRK, IRAK2, NLRP2, CHID1, RACK1, MBOAT1, AK5, C12orf60, RBFOX1, C19orf12, ACP6, LINC00486, ABCA11P, PTGR1, RPTOR, DNHD1, DNAAF10, SGMS1, VARS2, NME4, FANCA,
CD5L, SMARCA5, VSTM2L, KCNK5, C8A, EFCAB11, UNC13C, MCOLN2, CCDC25, TREML2, FAM221A, TASOR, ACSL3, TUSC3, TCP11L2, SPATC1, ADARB1, SUN1, GFRA1, ZNF668, NPC1L1, GNAL, HMOX2, AOX1, MAP3K3,
RAB10, F13A1, TBC1D15, FLNB, CATSPERD, GALNT18, GLIS3, ACTN4, POLR1D, TMCC1, CACNA2D3, FCRL1, MEGF11, RNF181, APBB2, NGFR, TIMCC, CFAP54, OR51B5, CALD1, NEBL, MYO1D, ACACA, PCDHGC4, GPC6,
ZDHHC21, GPLD1, PLGRKT, GPR180, DRD2, RCC2, ABL1, MTERF4, ETFRF1, SLC39A11, CLMP, YAF2, RMP64, ZNF215, NDUFS8, CRYBG1, MAP3K7CL, MTSS1, MYO10, TANGO2, TBCD, NOS2, ASIC2, TXNRD2, UBE2D3,
HPF1, USP3, RNF43, PHYH, CEP350, ATF5, SMPD3, SLC35D4, TNFSF11, TUT7, SPINK8, ZNF3, PCNX2, ANKAR, WDFY2, NFKBIZ, UQCRB, GALNT14, CMBL, SCAMP1, MRPL36, EXT1, TBC1D7, TRIM34, RNF212,
PTPRO, BIRC5, RCBTB1, MEIOB, SLC35F3, GNL2, MYLK-AS1, PTGIS, PNPLA3, SHANK3, PSMA2, CNST, RMDN3, C1orf162, RUNX2, RSPRY1, USP49, L3HYPDH, INKA2, GUCY2C, SLC7A8, CFAP61, LIMK2, IL17RD, TRIM54,
ZNF304, DNM1, RESF1, FBXO45, CPT1A, FHIP2B, NEK9, EIF4G3, LOC100630923, RBMS2, ART3, IVD, FAM81A, AKAP3, VAMP8, SH3TC1, FRYL, MYH11, PIP4K2A, LYRM7, CDH23, ZG16B, ELAPOR1, RGL1, PLEC,
IRS1, WASL, ASRGL1, AXIN1, DGKE, TARBP1, DGKD, CSF3R, PUS7L, MAEA, ANXA6, NDC80, NMT1, STX7, ME2, FLYWCH1, TMEM232, ADCY10, IL16, PLEKHG4B, DEAF1, DOCK10, SRC, PVT1, PAXIP1,
ARHGAP26, MGME1, SESTD1, ZSCAN31, LRRC47, MCMBP, LSM14A, GCKR, MAS1, CCDC174, PRRC2A, TMEM220, XPO7, GSR, IL10, BCAS4, HECW2, FLVCR1, SP140, RPN2, MIB1, ABCC10, HIGD1C, PLEKHM3, DNAH17,
CPLX4, GGNBP2, RAMP1, NLRC5, IFT57, CARINH, CDC16, WNT16, IQGAP1, NOM1, WNT3, NCOA4, GATB, DYRK1A, PYY, TESPA1, NUP188, LINC00254, RBM27, PRPSAP2, ITGB1BP1, ROBO1, TTC17, HMBOX1, ZNF616,
GFM2, HFE, PFN4, DOCK9, ADGRD2, WDR59, WNT5B, PPP1CB, FYB1, MADD, ZNF57, ITGB3BP, SEMA3F, DLEU2, PML, TOR3A, CACNA1I, FKBP15, SUFU, IRF4, TRIM44, TRPV3, PALD1, ATXN1, NDRG4,
WWOX, CPNE5, GATA4, UTP18, C1orf52, OMA1, ZNF429, SPAST, ERC1, LRGUK, RNF10, LPCAT1, STIMATE-MUSTN1, CDC34, GYS2, HIVEP3, CRYAB, NUP50, YBX1, FURIN, NCOA1, DMXL2, CDCA7, ASTN2, RDH10,
KLF12, ARHGAP40, CRYBG2, ZNF75A, CUL5, TMCO4, NARS2, KREMEN1, IGFBPL1, ZNF221, INPP1, HLA-DMB, PSMG2, LYPD5, ATM, COG5, GCK, TMC2, IMMP2L, CSRNP2, TTC7A, LOC100130987, LSS, KLHDC8B, AGR2,
LOC100506498, ATP2B4, MOV10L1, ST8SIA6, ATG3, BBS12, ZNF767P, LRRC69, CADPS, ABCF2, RIPK1, UBE2E1, SLAIN1, SRPK2, AK3, FBXL17, IQGAP2, CBLB, CEP63, SLC17A7, ODF1, SHLD1, TANC1, CDKAL1, KLF3,
ADAMTS12, COL24A1, RORA, KIAA1217, ZBTB40, SNAP91, ACOXL, PTPRJ, GRB10, IRF8, PYGL, TP63, ELMO1, CDKN2A, BAK1, CDKN2B-AS1, MAP1LC3B2, ZNF230, SP4, APP, SLCO3A1, SLCO1A2, DISC1, MAGI1, ERC2,
BMPR1B, MALRD1, VAV1, NBEA, BCL2, AIG1, GALNTL6, NCOA3, NTMT2, TBXAS1, FRMD4A, ITGB2, CNTNAP2, MACROD2, DAB1, DGKB, KCNE4, CNTN5, SOX5, ST6GALNAC3, SLC6A17, COL13A1, RIT2, MAGI2, PDE4B,
RALYL, MTUS2, KCNMB2, LAMA2, ESRRG, LRMDA, LMBRD2, ARHGAP15, NUAK2, CIITA, MAML2, NPFFR1, ASPA, PARD3, RGS3, CASR, TRMT10C, SLC7A2, FAM151A, TAFA1, LEF1, PCNP, NMNAT2, YJU2B, CA10,
ITPR2, IGF1R, HDAC4, IL26, SEMA3C, P2RY2, GOSR2, FARP2, VTI1A, RUNX1, ZNF804B, C9orf43, UBR3, CSMD1, RIMBP2, DNAH14, CASP8, SRRM4, AGBL1, PAK5, PRKD2, SYN3, RASGRF2, OCA2, VPS13D,
ALKBH8, AKAP7, FARS2, ROBO2, PLXDC2, C11orf21, SKAP1, CDH4, CACNA1A, FAT3, RBPJ, MYCBP2, NPAS2, DENND1A, MAN2A1, FOXP1, PLCXD3, CDH8, NUP210L, LINC00320, STAB1, FMN2, TAF1C, QPCT, OTOF,
COL22A1, RSPO2, NR4A3, ZER1, NLRP14, EML6, EXOC2, MIGA2, MRPS28, EIF4E3, ZFHX4, USP6NL, CALN1, DNAAF1, ANTXR1, OTOL1, SEMA5A, TRIQK, FHIT, ROR1, WFDC8, DNAH1, KSR2, CDH13, TRIM71,
SHISA9, ANXA5, SEMA5B, BTBD8, SVEP1, RCOR3, CLSTN2, CELF4, TMC1, NUBPL, GIMAP6, SPOCK1, MYO7A, DNER, CRIM1, ALK, NBAS, SPTLC3, ZMAT4, GIMAP4, DSCAM, CHN2, NKAIN2, NUBP2, CCSER1,
PPIL3, TTC29, PATJ, CARMIL1, STX11, ACSS3, TRPM1, GNAO1, BMP5, GALNT17, ARAP2, DCHS2, CRYM, MROH2B, MSH4, TMEM117, CLCA4, HEG1, MMP16, KYNU, ATF6, EPPIN-WFDC6, DELEC1, GIMAP7, THSD4,
ACAN, SH3BGR, PKD1L2, NECTIN1, TEKT5, NALF1, LOC100287010, FAR2, SSBP3, THSD7A, TJP1, TIAM1, CERS6, AGBL4, ADGRF2P, GNAZ, BFSP2, GMDS, PDE4C, TERT, SEL1L3, LRRC4C, CCDC80, KALRN, RXFP1,
CRACD, KIF26B, FTO, DLG2, PTPRM, VMP1, GRK3, GLRX, UBR7, TUBD1, LAPTM5, LTBP1, RPS3, SPTSSB, RCL1, NAALADL2, GTF2IRD1, CRTAP, OPCML, KCNIP4, RPAP2, HTR7, PTPRT, HSDL2, NISCH,
KCNA5, LOC100507391, NFATC1, KIF17, RGS20, FBXL2, WIPF1, FAHD1, CTNNA2, ALAD, TMPRSS11D, CDH22, KPNA1, MAST4, PARP9, PRKCA, PLCB4, RBMS3, WFDC9, PSD3, FBXO31, UST, GRIA1, CYP26B1, CD34,
PLPP4, FAM107B, STAC, CCDC88A, CSRNP3, LINC00469, SEMA3G, ADAMTS9, APOL4, AGAP1, KAT6A, HK2, SLC24A4, IDI2-AS1, RHOJ, SCN8A, KLHL41, HDLBP, PLS1, SYNPR, PITPNC1, FNDC7, AMPD3, TMEM63B, C6,
FBXO7, PAQR5, LOC100507560, PID1, CDH12, NID1, NECAP1, SPATA13, ZNF423, CTLA4, LACTB, MAL2, FAM162A, LECT2, KDM4C, LOC100505718, ANO3, PRKG1, ALG10, IL23R, NTNG2, PROP1, AUTS2, CHRNA3, ZDHHC7,
SCLY, ZBTB43, PEX5L, ANKRD44, SLC38A9, GDPD5, RGS13, CHRM5, RNF31, RYR3, LIPC, CNGA3, CEACAM16, PDZD2, C12orf56, KIRREL1, NPAS3, CHST3, ABCC1, KCNQ5, RGS6, LOC100130357, LHFPL3, FOCAD, CRPPA,
ODAD2, PPP2R5E, SULT1E1, ATP8B4, ZCCHC14, EFL1, SLC25A13, CCDC170, CPEB1, CALCR, CENPF, SLC51A, CLPB, ZFAND4, SMAD6, TRAPPC9, KLHL32, CPS1, FRMD5, SUPT3H, MAP2, MDGA2, ARFGEF1, GALNT1, SPMIP2,
EGFR, CHST11, ANKFN1, TPK1, NRXN3, CHD9, PCDH9, ADAMTSL3, ERBB4, PXDNL, ZNF385D, CYP2C8, USP45, PAX2, SLX9, LHPP, ALPK3, FGF12, LPA, NRG3, GRIN2B, RPS6KA2, KCNJ3, DEUP1, SDHAF3,
CADM1, DCLK1, MEMO1, LINC00540, ARMC8, SEZ6L, SRD5A3, EIF3E, C6orf89, ASS1, FBLN1, TFEC, NGEF, LDB2, TBC1D22A, MACROD1, LIMCH1, GBA3, DOP1A, MLPH, PRR16, KIF13B, SCHIP1, PCDH15, SORCS1,
AKNAD1, SERPINB11, HS3ST4, GARIN1B, LOC339862, UMODL1, ABCC11, CADM2, WHRN, ATP6V1E1, TMEM132D, LOC728755, LUZP2, SBF2, MAD1L1, UBE2W, IQCJ, KCNB1, ELOVL6, NTM, TMEM165, NKAIN3, LYN, SCUBE1, SAMD3,
FAM111B, RELN, KIF16B, PDZRN3, MICOS10-NBL1, DCAF4, FAM163A, THADA, NUP160, SPTBN1, LRP5L, KMO, SCN3A, CSPP1, MAN2B2, SLC8A1, LINC01621, PADI3, PARD3B, CFAP299, SLIT1, CD38, CTIF, FGF6, SGCD,
ENTREP2, PELP1, SNAP25, IRAK3, NXPH1, OSBPL1A, ABCC5, FRMD6, LINC00578, SGK1, SNCA, SLC9A9, SEMA3E, TOX, SRGAP1, CLOCK, TRMT9B, PDCL2, CHD2, APAF1, IKBIP, ABCA8, ZFYVE1, SLC2A5, TCF3,
CPM, CACHD1, RBFOX3, DARS1, ADSL
